# PMC3419980-leu201249x4.xls-All Expression Genes RUNX1ETO-All Differentially Expressed Genes With More Than 2 Fold In At Least One Day Set And Correlate With RUNX1 ETO Peaks Genes RUNX1

Organism: Homo sapiens
Source: Enrichr library Rummagene transcription factors
Set type: gene sets mined from supplementary tables of open-access papers
Resource: https://rummagene.com/

Genes (309):
ABHD4, ABR, ACOT7, ACTN1, ADGRE2, ADGRE5, ADGRG5, AFF2, AGPAT5, AGTPBP1, AIF1, AIF1L, AK5, ALDH3B1, ALOX15, ALOX5AP, ANAPC7, AOAH, ARHGAP22, ARHGAP30, ARHGEF3, ARRDC2, ASAH2, ASAP1, ATG16L2,
ATP2B4, ATP8B2, B3GALNT1, BAG3, BBS2, BIK, BIN1, BPI, CABLES1, CAMK2G, CAMP, CAPG, CC2D1B, CCDC81, CCND1, CCND2, CCNQ, CD300A, CD34, CD55, CD63, CD82, CDCP1, CDK5RAP3, CEACAM3,
CEACAM4, CEBPA, CEBPD, CEBPE, CELF2, CFLAR, CISD3, CITED4, CKAP2L, CLDN12, CLIP2, CPEB2, CPNE2, CSF1R, CST7, CTAGE1, CTAGE15, CTAGE4, CTAGE6, CTAGE8, CTAGE9, CTSD, CTSG, CTTN, CXCR4,
CYB561, CYP2E1, CYTH4, CYTL1, DDIT4, DIPK1B, DNTTIP2, DPEP2, DSTYK, DUSP5, DUSP6, DYRK1A, EFHD2, EGFL7, EHBP1, ELF4, ELL, ELMO1, EMID1, ETHE1, ETV5, F11R, FAM171A1, FGL2, FGR,
FKBP4, FLNA, FSCN1, FUT7, FUT8, GADD45A, GFPT1, GINS3, GLIPR2, GLRX, GNB1L, GNG2, GPR160, GPRC5C, GPX1, GSN, GTF2IRD1, HCK, HCST, HELZ2, HM13, HMGCS1, HNMT, HOPX, HOXA1,
HSH2D, HTRA4, IER5L, IFNGR1, IGFBP4, IGFBP7, IL16, IL17RA, IL1B, IL6R, INO80C, IRF1, IRF2BP2, IRF8, IRS2, ISYNA1, ITGA6, ITGB1BP1, ITM2C, JMJD4, JUN, JUP, KCNAB2, KIF21B, KRTCAP2,
LAPTM5, LAT2, LCP1, LDLRAD3, LNPEP, LRRC8C, LSM14B, LST1, LTC4S, MACROH2A1, MARCKSL1, MBP, MCAT, MCU, MIA2, MLC1, MMP28, MS4A3, MTSS1, MYL12A, MYL12B, NCF2, NDRG1, NEURL1, NFE2,
NIBAN2, NINJ2, NKG7, NRXN2, NUCB2, OGG1, OLIG1, OTULINL, PAG1, PARL, PARP8, PC, PCSK6, PDCL3, PDE6H, PFKFB3, PFKFB4, PFKP, PIK3R1, PITPNC1, PKD1, PLPP3, PPM1M, PPP1R18, PPP1R27,
PPP1R3B, PRAM1, PRDX1, PRG2, PRKCH, PSTPIP1, PTGER4, PTK2, PTK2B, PTP4A3, PTPN22, PTPN23, PTPN6, PTPRCAP, RAB24, RAB31, RALB, RASAL3, RASGRP2, RASGRP3, RASSF2, RASSF5, RBM38, RCBTB2, RETN,
RFFL, RFLNB, RFX2, RGS3, RHOB, RHOU, RIN3, RNASE2, RNASE3, RNF24, RPS6KA1, S100A8, SATB2, SDC1, SEH1L, SEMA4A, SGTA, SH2B3, SH3BGRL3, SHANK3, SIPA1L3, SLA, SLA2, SLBP, SLC20A1,
SLC25A19, SLC2A1, SLC2A14, SLC2A3, SLC31A2, SLC39A11, SLC39A3, SLC43A3, SLC45A3, SMC3, SNED1, SNX3, SPIN1, SREBF1, SRGN, ST18, STING1, SUN1, SYNJ1, SYTL1, TANK, TBC1D10C, TCTA, TESC, TFIP11,
TLE4, TMEM237, TNFSF10, TRAP1, TRAPPC9, TREX1, TRIM8, TRPM2, TSKU, TSN, TSPAN9, TTYH2, TYROBP, UBASH3B, UBL3, USP15, VPS13B, VPS8, VSIG4, WAPL, WDR26, WT1, XYLT1, YWHAZ, ZBED5,
ZBTB16, ZDHHC11, ZDHHC11B, ZFP36L1, ZFP36L2, ZMAT3, ZMIZ2, ZNF438, ZNF646

Study: PMC3419980
